chemical compound accumulation: decreased (hydrogen peroxide | reactive oxygen species)
Saccharomyces cerevisiae S288C, Saccharomyces Genome Database phenotype annotations

Parent terms: is a chemical compound accumulation: decreased

Genes whose perturbation gives this phenotype (4):
- AIF1 (Aif1p): null, classical genetics PMID:17587229
- IZH2 (PAQR-type receptor): null, classical genetics PMID:17587229
- IZH3 (Izh3p): null, classical genetics PMID:17587229
- STM1 (Stm1p): null, classical genetics PMID:17587229
